Central nervous system cyst
Homo sapiens, Human Phenotype Ontology gene annotations

A fluid-filled sac (cyst) located within the central nervous system.

Identifier: HP:0030724
Synonyms: CNS cyst; Cyst of the central nervous system
Parent terms: is a Morphological central nervous system abnormality
Child terms with annotated genes: Intracranial cystic lesion (231); Tarlov cyst (2)

Genes with this phenotype in their diseases (1):
- EXOC2 (exocyst complex component 2): neurodevelopmental disorder with dysmorphic facies and cerebellar hypoplasia (OMIM:619306, 1/3)

Further genes annotated to more specific terms (233):
ABAT, ADAR, ADNP, AFF3, AGTPBP1, AHDC1, ALG3, AP1S2, ARID1A, ARID1B, ARID2, ARMC9, ASXL1, ATP6V0A2, ATP6V1A, ATP6V1B2, ATP6V1E1, B3GALNT2, B4GALT1, B4GAT1, B9D1, B9D2, BAIAP2, BCOR, BLTP1,
BPTF, BRAF, BUB1, BUB1B, BUB3, C2CD3, CC2D2A, CCDC22, CDC42, CDKN1C, CEP120, CEP290, CEP57, CHD7, CHUK, COG8, COL3A1, COL4A1, CPLX1, CPT2, CRPPA, CSF1R, CSPP1, CTBP1, CTNNB1,
D2HGDH, DAG1, DDX3X, DENND5A, DHCR7, DOCK6, DOK7, DPF2, DPH1, DPH2, DPYSL5, DYNC2H1, DYNC2I1, DYNC2I2, EBP, ERCC5, ESAM, ESCO2, EVC, EVC2, EXOC3L2, EXOSC3, EXOSC8, EXOSC9, FAR1,
FARSA, FBXL4, FBXO22, FGFR1, FGFR2, FGFRL1, FKRP, FKTN, FLVCR2, FTO, GALNT2, GDF6, GeneID:105259599, GFAP, GFM1, GJB2, GJB6, GLDN, GLI3, GLUL, GMPPB, GPC3, GPC4, GRIA3, GRM1,
GTF3C3, GTPBP2, HRAS, HYLS1, IDH1, IFT80, IGF2, INPP4A, KCNQ1, KCNQ1OT1, KDM2B, KIAA0586, KIF21A, KIF5A, KIF7, KRAS, LAMA1, LARGE1, LARS2, LETM1, LIPT2, LONP1, MAB21L1, MAGEL2, MAN2B2,
MAU2, MID1, MKS1, MT-ATP6, MTM1, MUSK, MYOD1, NIT1, NONO, NPHP3, NRAS, NSD2, NUP54, NUP62, NUP88, OCRL, ODC1, OFD1, OPHN1, PDGFRB, PDHA1, PDHB, PDHX, PEX1, PGAP2,
PHGDH, PIEZO2, PIGN, PLAA, PLCH1, PLG, PMM2, PNPLA2, POGZ, POLR1A, POLR3A, POMGNT1, POMGNT2, POMK, POMT1, POMT2, PPP1CB, PSMD12, PUF60, RAPSN, RBMX, RNF113A, RNU4-2, RNU5B-1, RPGRIP1,
RPGRIP1L, RRAGC, RXYLT1, SEMA3E, SEPSECS, SLC18A3, SLC25A46, SLC35A2, SMARCA4, SMARCB1, SMARCC2, SMARCD1, SMARCE1, SMG9, SNORD118, SNX14, SOX11, SOX4, TBC1D24, TBC1D32, TCTN1, TCTN2, TCTN3, TGFB2, TM2D3,
TMEM107, TMEM138, TMEM216, TMEM231, TMEM237, TMEM67, TMTC3, TRIP13, TSEN15, TSEN2, TSEN34, TSEN54, TUBA1A, TUBB, TUBGCP2, TXN2, TXNDC15, UQCC3, USP9X, VPS35L, VPS51, VRK1, VSX1, WASHC5, WDR26,
WDR35, WDR73, WDR81, WHCR, WLS, ZIC1, ZIC4, ZSWIM6
